Organism: Caenorhabditis elegans
Source: Gene Ontology annotations
Aspect: cellular component
Evidence codes: IBA biological aspect of ancestor; IC inferred by curator; IDA direct assay; IEA electronic annotation

Genes annotated directly (6):
- kqt-1: part of, IBA
- mps-1 (MiRP K channel accessory Subunit): part of, IDA PMID:12533541
- egl-2: part of, IBA
- kqt-3: part of, IBA; IEA
- kqt-2 (Ion transport domain-containing protein): part of, IBA
- exp-2 (BTB domain-containing protein): part of, IC PMID:10632580; IEA; IBA

Genes annotated directly: part of, IEA; IBA (10):
shw-3, kvs-3, kvs-1, shk-1, kvs-4, kvs-5, shl-1, egl-36, kvs-2, shw-1

GO term: voltage-gated potassium channel complex
A protein complex that forms a transmembrane channel through which potassium ions may cross a cell membrane in response to changes in membrane potential.
Identifier: GO:0008076
Synonyms: voltage gated potassium channel complex; voltage-dependent potassium channel complex; voltage-sensitive potassium channel complex
Parent terms: is a potassium channel complex; is a plasma membrane protein complex
